# actin cytoskeleton reorganization (GO:0031532)

Organism: Drosophila melanogaster
Source: FlyEnrichr library GO Biological Process 2018
Set type: genes annotated to a Gene Ontology biological process

Genes (23):
- trio (trio)
- mon2 (monensin sensitivity 2)
- Rac2 (Rac2)
- RhoBTB (Rho-related BTB domain containing)
- Dg (Dystroglycan)
- Actn (alpha actinin)
- RhoU (RhoU)
- Mtl (Mig-2-like)
- Rac1 (Rac1)
- Rok (Rho kinase)
- Rab11 (Rab11)
- dia (diaphanous)
- p130CAS (p130CAS)
- Cdc42 (Cell division cycle 42)
- RhoGEF2 (Rho guanine nucleotide exchange factor 2)
- parvin (parvin)
- rictor (rapamycin-insensitive companion of Tor)
- pod1 (pod1 coronin)
- CG32264 (uncharacterized protein)
- Rho1 (Rho1)
- nuf (nuclear fallout)
- Vav (Vav guanine nucleotide exchange factor)
- Pkn (Protein kinase N)
